Phenotype: blood
Organism: Danio rerio
Source: ZFIN single-gene phenotypes, by affected structure or process
Aspect: zebrafish anatomy
A complex mixture of cells suspended in a liquid matrix that delivers nutrients to cells and removes wastes.
Identifier: ZFA:0000007
Parent terms: is a portion of organism substance; part of hematopoietic system
Child terms with annotated genes: blood plasma (25); blood cell (323)

Genes whose perturbation gives this phenotype (169):
- otg: (lymphocyte increased amount) otg<z103/z103>; cz2Tg/cz2Tg (WIK) ZDB-PUB-090616-53
- hs3st1l1: (accumulation pericardium) WT + MO2-hs3st1l1 ZDB-PUB-140127-25
- dlc (deltaC): (decreased amount) dlc<y56/y56> ZDB-PUB-060503-2; (decreased amount) dlc<y70> ZDB-PUB-060503-2
- cab: (quality) cab<tl236> ZDB-PUB-060503-2
- ptprja: (decreased fluid flow) AB/TL + MO1-ptprja ZDB-PUB-081008-14
- samhd1a: (accumulation hindbrain) sd2Tg; y1Tg + MO1-samhd1 ZDB-PUB-150213-4
- ism1: (accumulation blood vessel) sd2Tg + MO3-ism1 ZDB-PUB-180515-11
- ftr82: (increased accumulation caudal vein plexus) y1Tg + MO2-ftr82 ZDB-PUB-170119-3
- smc5 (structural maintenance of chromosomes 5): (glucose increased amount) smc5<rj51/rj51> ZDB-PUB-230112-1
- cyp19a1b (cytochrome P450 family 19 subfamily A member 1b): (estradiol decreased amount) cyp19a1b<zf1032/zf1032> (AB) ZDB-PUB-170603-3
- gp1ba: (cell migration increased rate) gp1ba<sa9915/+> ZDB-PUB-220709-9; (cell migration increased rate) gp1ba<sa9915/sa9915> ZDB-PUB-220709-9
- foxn3: (glucose decreased amount) foxn3<z111/+> (WIK) ZDB-PUB-180713-10
- tbr: (quality) tbr<ty118b> ZDB-PUB-060503-2
- mmd: (accumulation heart) AB + MO1-mmd ZDB-PUB-120724-8
- polr1a (RNA polymerase I subunit A): (quality) polr1a<sa1376/sa1376> (TL) ZDB-PUB-120207-1
- atp5if1a: (quality) atp5if1a<tq209> ZDB-PUB-060503-2; (hemoglobin complex decreased amount) atp5if1a<tq209/tq209> (AB) ZDB-PUB-121121-38
- tet2: (nucleate erythrocyte decreased amount) tet2<zdf20/zdf20> ZDB-PUB-141217-4; (nucleate erythrocyte morphology) tet2<zdf20/zdf20> ZDB-PUB-141217-4; (nucleate erythrocyte circular) tet2<zdf20/zdf20> ZDB-PUB-141217-4
- zin: (quality) zin<te207/te207> ZDB-PUB-060503-2
- septin9a: (lacks parts or has fewer parts of type nucleate erythrocyte) WT + MO2-septin9a ZDB-PUB-100601-5; (lacks parts or has fewer parts of type nucleate erythrocyte) WT + MO1-septin9a ZDB-PUB-100601-5
- mer: (quality) mer<dto22> (TU) ZDB-PUB-060503-2
- mgaa: (nucleate erythrocyte decreased amount) WT + MO1-mgaa ZDB-PUB-100105-40; (nucleate erythrocyte decreased amount) WT + MO3-mgaa ZDB-PUB-100105-40; (nucleate erythrocyte decreased amount) WT + MO2-mgaa ZDB-PUB-100105-40
- vcana: (protein decreased amount) lri500Tg + MO1-vcana ZDB-PUB-161215-21
- enpp2: (accumulation yolk) AB + MO5-enpp2 ZDB-PUB-121102-39
- myh6: (accumulation atrium) myh6<s812/s812> ZDB-PUB-140808-4; (accumulation sinus venosus) myh6<s812/s812> ZDB-PUB-140808-4; (accumulation atrium) AB + MO2-myh6 ZDB-PUB-140808-4; 1 more
- cobll1b: (accumulation fourth ventricle) WT + CRISPR1-cobll1b + CRISPR3-cobll1b ZDB-PUB-221210-9
- pdx1: (increased concentration blood glucose) pdx1<sa280/sa280> ZDB-PUB-211129-65
- f2r: (increased accumulation vasculature) AB + MO1-f2r ZDB-PUB-120807-40; (increased accumulation vasculature) AB + MO3-f2r ZDB-PUB-120807-40; (increased accumulation post-vent region) AB + MO1-f2r ZDB-PUB-120807-40; 3 more
- unm_te264: (quality) unm_te264<te264> ZDB-PUB-060503-2
- hif1an: (glucose molecular quality) hif1an<ihb20170818/ihb20170818> ZDB-PUB-180822-1; (glucose molecular quality) hif1an<ihb20170819/ihb20170819> ZDB-PUB-180822-1
- nfe2: (thrombocyte decreased amount) nfe2<mi4002/mi4002>; la2Tg (AB/TL) ZDB-PUB-181207-8
- pak4 (p21 protein (Cdc42/Rac)-activated kinase 4): (accumulation trunk vasculature) s843Tg + MO1-pak4 ZDB-PUB-110803-11; (accumulation trunk vasculature) s843Tg + MO2-pak4 ZDB-PUB-110803-11; (accumulation cranial vasculature) s843Tg + MO2-pak4 ZDB-PUB-110803-11
- ptena: (decreased fluid flow) WT + MO2-ptena ZDB-PUB-050930-12; (decreased fluid flow) WT + MO1-ptena ZDB-PUB-050930-12
- ezh2: (accumulation extension) ezh2<hu5670/hu5670> ZDB-PUB-160506-10; (increased accumulation blood island) ezh2<hu5670/hu5670> ZDB-PUB-190907-2
- unm_m547: (quality) unm_m547<m547> (AB) ZDB-PUB-060503-2
- abraa: (accumulation sinus venosus) WT + MO1-abraa ZDB-PUB-120724-16
- alas2 (5'-aminolevulinate synthase 2): (quality) alas2<tb223/tb223> ZDB-PUB-060503-2; (quality) alas2<ty121/ty121> ZDB-PUB-060503-2
- mmp13a.1: (decreased fluid flow) AB + MO2-mmp13a.1 ZDB-PUB-070907-18
- mecom: (accumulation heart) WT + MO3-mecom + MO4-mecom ZDB-PUB-140127-13
- dlst: (accumulation sinus venosus) dlst<t21498/t21498> ZDB-PUB-150224-21
- sars1 (seryl-tRNA synthetase 1): (quality) sars1<hi3817Tg> ZDB-PUB-060503-2
- vhl: (increased accumulation yolk) WT + MO2-vhl ZDB-PUB-150722-7
- dock4a: (accumulation yolk syncytial layer) WT + MO1-dock4a ZDB-PUB-170214-78; (accumulation yolk syncytial layer) WT + MO2-dock4a ZDB-PUB-170214-78
- shox2: (accumulation pericardium) WT + MO2-shox2 ZDB-PUB-130322-4; (accumulation pericardium) WT + MO1-shox2 ZDB-PUB-160504-6; (accumulation pericardium) WT + MO2-shox2 ZDB-PUB-160504-6
- unm_te381c: (quality) unm_te381c<te381c> ZDB-PUB-060503-2
- smyd4: (accumulation ventral aorta) smyd4<zf3020/zf3020>; zf2036Tg ZDB-PUB-180816-16
- med10: (quality) med10<m683> (AB) ZDB-PUB-060503-2
- sti: (quality) sti<m232> (AB) ZDB-PUB-060503-2
- tbx6: (decreased amount) tbx6<y66> ZDB-PUB-060503-2; (decreased amount) tbx6<y55> ZDB-PUB-060503-2
- cnnm2a: (increased fluid flow) cnnm2a<sa14149/sa14149> ZDB-PUB-201002-190; (increased fluid flow) AB + MO2-cnnm2a ZDB-PUB-201002-190; (increased fluid flow) cnnm2a<sa14149/+> ZDB-PUB-201002-190
- nt5c2a: (increased fluid flow) AB + MO1-nt5c2a ZDB-PUB-201002-190; (increased fluid flow) nt5c2a<sa17723/+> ZDB-PUB-201002-190; (increased fluid flow) nt5c2a<sa17723/sa17723> ZDB-PUB-201002-190
- thraa: (decreased fluid flow) thraa<nci102/nci102> (NHGRI-1) ZDB-PUB-200810-13
- paw: (quality) paw<m416> (AB) ZDB-PUB-060503-2
- kif20a: (accumulation atrium) WT + MO1-kif20a ZDB-PUB-180123-13
- adnpb: (chromatic property) WT + MO1-adnpb ZDB-PUB-121019-39
- rps14: (hemoglobin decreased amount) rps14<zf3737/+> ZDB-PUB-210826-4; (hemoglobin decreased amount) rps14<zf624/zf624> ZDB-PUB-190922-2
- atp7a: (quality) atp7a<vu69/vu69> ZDB-PUB-060503-2
- htt: (low saturation) WT + MO2-htt ZDB-PUB-070629-2; (low saturation) WT + MO1-htt ZDB-PUB-070629-2
- igf2a: (decreased fluid flow) AB + MO1-igf2a ZDB-PUB-090921-16
- stac3: (calcium(2+) decreased amount) stac3<biu103/biu103> (AB) ZDB-PUB-241127-26
- kat7b (lysine acetyltransferase 7b): (accumulation trunk) s843Tg; sd2Tg + MO2-kat7b ZDB-PUB-180208-13; (accumulation yolk) s843Tg; sd2Tg + MO2-kat7b ZDB-PUB-180208-13; (accumulation yolk) s843Tg; sd2Tg + MO3-kat7b ZDB-PUB-180208-13; 1 more
- srk: (lymphocyte increased amount) srk<dz101/+>; cz2Tg/cz2Tg (WIK) ZDB-PUB-090616-53
- gre: (quality) gre<tr219/tr219> ZDB-PUB-060503-2
- ugdh: (accumulation cardiac ventricle) ugdh<m151/m151> ZDB-PUB-010912-9; (accumulation atrium) ugdh<m151/m151> ZDB-PUB-010912-9
- vgll4b: (heme decreased amount) vgll4b<zf3437/zf3437> ZDB-PUB-190921-4
- isl1a: (accumulation pericardium) WT + MO2-isl1a ZDB-PUB-130322-4
- peak1: (accumulation post-vent region) AB + MO1-peak1 ZDB-PUB-180607-5
- fech (ferrochelatase): (quality) fech<m328> (AB) ZDB-PUB-060503-2; (quality) fech<tu271/tu271> ZDB-PUB-060503-2; (quality) fech<m87> (AB) ZDB-PUB-060503-2; 2 more
- tgfb1b: (glucose decreased amount) tgfb1b<zf2126/zf2126> ZDB-PUB-170624-8
- radil: (accumulation fourth ventricle) WT + CRISPR1-radil + CRISPR2-radil ZDB-PUB-221210-9
- nucleolin: (accumulation heart) WT + MO1-ncl ZDB-PUB-131029-21; (accumulation heart) WT + MO1-ncl + MO4-tp53 ZDB-PUB-131029-21
- kdm1a: (circulating cell decreased amount) kdm1a<it627/it627> (AB) ZDB-PUB-151030-7
- nr2f1a: (accumulation ball) nr2f1a<el512/el512> ZDB-PUB-190206-14
- igf2b: (decreased fluid flow) AB + MO3-igf2b ZDB-PUB-090921-16
- znf148: (nucleate erythrocyte absent) WT + MO1-znf148 ZDB-PUB-060825-6; (nucleate erythrocyte absent) la781Tg + MO1-znf148 ZDB-PUB-060825-6; (nucleate erythrocyte absent) WT + MO2-znf148 ZDB-PUB-060825-6
- adnpa: (chromatic property) WT + MO1-adnpa ZDB-PUB-121019-39
- slc40a1: (quality) slc40a1<th238/th238> ZDB-PUB-060503-2; (quality) slc40a1<tp85c/tp85c> ZDB-PUB-060503-2
- cyp19a1a: (estradiol absent) cyp19a1a<zf1031/zf1031> (AB) ZDB-PUB-170603-3
- apela: (increased accumulation caudal fin) apela<a142/a142> ZDB-PUB-171110-5; (increased accumulation caudal fin) apela<a141/a141> ZDB-PUB-171110-5
- slc25a37: (quality) slc25a37<tm130d/tm130d> ZDB-PUB-060503-2; (quality) slc25a37<tg280a/tg280a> ZDB-PUB-060503-2; (quality) slc25a37<tg221/tg221> ZDB-PUB-060503-2; 3 more
- dsc2l: (increased accumulation yolk syncytial layer) WT + MO7-dsc2l ZDB-PUB-210331-7; (increased accumulation yolk syncytial layer) WT + MO6-dsc2l ZDB-PUB-210331-7
- pak1 (p21 protein (Cdc42/Rac)-activated kinase 1): (accumulation heart) sd2Tg + MO2-pak1 ZDB-PUB-140516-11
- unm_m413: (quality) unm_m413<m413> (AB) ZDB-PUB-060503-2
- jak3: (neutrophil increased amount) jak3<mdu9/mdu9> ZDB-PUB-221028-19; (lymphocyte decreased amount) jak3<mdu9/mdu9> ZDB-PUB-221028-19
- trim33: (decreased amount) trim33<m262/m262> (AB) ZDB-PUB-060503-2; (quality) trim33<tc239b/tc239b> ZDB-PUB-060503-2; (morphology) trim33<tb222b/tb222b> ZDB-PUB-970210-21; 15 more
- hspa12b: (decreased fluid flow) WT + MO1-hspa12b ZDB-PUB-060921-13; (decreased fluid flow) WT + MO2-hspa12b ZDB-PUB-060921-13
- hlk: (lymphocyte increased amount) hlk<dz102/+>; cz2Tg/cz2Tg (WIK) ZDB-PUB-090616-53
- cflara: (accumulation blood vessel) WT + MO1-cflara ZDB-PUB-171113-11
- unm_m594: (quality) unm_m594<m594> (AB) ZDB-PUB-060503-2
- thpo: (thrombocyte decreased amount) thpo<szy6/szy6>; la2Tg (AB) ZDB-PUB-220528-5
- urod: (quality) urod<tp61/tp61> ZDB-PUB-060503-2
- irf8: (neutrophilic myelocyte increased amount) irf8<cq47/cq47> (AB) ZDB-PUB-170621-8; (neutrophilic metamyelocyte increased amount) irf8<cq47/cq47> (AB) ZDB-PUB-170621-8
- cnnm2b: (increased fluid flow) AB + MO2-cnnm2b ZDB-PUB-201002-190
- unc45a: (quality) unc45a<tr12/tr12> ZDB-PUB-060503-2
- tnnt2a: (accumulation trunk) WT + MO1-tnnt2a ZDB-PUB-110823-3; (increased accumulation caudal vein) s843Tg; sd2Tg + MO1-tnnt2a ZDB-PUB-120807-40; (accumulation blood vasculature) tnnt2a<unspecified/unspecified> ZDB-PUB-090526-18; 2 more
- tfr1a: (quality) tfr1a<tp327/tp327> (TU) ZDB-PUB-060503-2; (quality) tfr1a<t20824/t20824> (TU) ZDB-PUB-060503-2; (quality) tfr1a<t25302/t25302> (TU) ZDB-PUB-060503-2; 1 more
- ric1: (accumulation fourth ventricle) WT + CRISPR2-ric1 + CRISPR3-ric1 ZDB-PUB-221210-9
- pparab: (insulin decreased amount) pparab<ecn4/ecn4> ZDB-PUB-200728-21; (glucose decreased amount) pparab<ecn4/ecn4> ZDB-PUB-200728-21
- tcf7l2: (glucose increased amount) tcf7l2<zf55/zf55>; m1018Tg ZDB-PUB-170831-5
- pbx4: (accumulation atrium anatomical region) pbx4<b557/b557> (AB) ZDB-PUB-160116-5
- npas4l: (decreased amount) npas4l<m378> (AB) ZDB-PUB-060503-2; (decreased amount) npas4l<s5> ZDB-PUB-060503-2
- cldnb: (accumulation yolk) WT + MO1-cldnb ZDB-PUB-130211-14
- glrx5: (quality) glrx5<t22802> ZDB-PUB-060503-2
- nt5c2b: (increased fluid flow) AB + MO1-nt5c2b ZDB-PUB-201002-190
- sap30l (sap30-like): (has fewer parts of type nucleate erythrocyte hemoglobin complex) AB + MO1-sap30l ZDB-PUB-120724-30; (has fewer parts of type nucleate erythrocyte hemoglobin complex) AB + MO2-sap30l ZDB-PUB-120724-30
- lpar3: (accumulation yolk) AB + MO2-lpar3 ZDB-PUB-121102-39
- insra: (glucose increased amount) insra<ihb357/ihb357> ZDB-PUB-180814-17; (glucose increased amount) insra<ihb357/ihb357> ZDB-PUB-180120-11
- mettl3: (estradiol decreased amount) mettl3<ihb306/ihb306> (AB) ZDB-PUB-171204-45; (estradiol decreased amount) mettl3<ihb307/ihb307> (AB) ZDB-PUB-171204-45; (11-oxotestosterone decreased amount) mettl3<ihb307/ihb307> (AB) ZDB-PUB-171204-45; 1 more
- tsc2: (cortisol increased amount) tsc2<vu242/vu242> ZDB-PUB-200115-3
- hdac1: (accumulation vasculature) hdac1<hi1618Tg/hi1618Tg> ZDB-PUB-040920-6
- clb: (quality) clb<m525> (AB) ZDB-PUB-060503-2
- unm_dtft1: (quality) unm_dtft1<dtft1> (TU) ZDB-PUB-060503-2
- snx13 (sorting nexin 13): (accumulation atrium) AB + MO2-snx13 ZDB-PUB-141009-1; (accumulation atrium) AB + MO1-snx13 ZDB-PUB-141009-1
- strip1: (accumulation cardiac ventricle) y1Tg + MO1-strip1 ZDB-PUB-140712-8
- dkc1: (decreased amount) dkc1<elu1/elu1> (TU) ZDB-PUB-200620-13
- atg5: (decreased volume) TU + MO2-atg5 ZDB-PUB-111122-13; (decreased volume) TU + MO1-atg5 ZDB-PUB-111122-13
- sh3gl3b: (decreased fluid flow) zn1Tg + MO1-sh3gl3b ZDB-PUB-090330-6
- adap2: (accumulation head) AB + MO1-adap2 ZDB-PUB-140513-180; (accumulation trunk) AB + MO1-adap2 ZDB-PUB-140513-180; (accumulation post-vent region) AB + MO1-adap2 ZDB-PUB-140513-180; 3 more
- gata2a: (accumulation trunk vasculature) s843Tg + MO2-gata2a ZDB-PUB-110803-11; (accumulation trunk vasculature) s843Tg + MO1-gata2a ZDB-PUB-110803-11; (decreased viscosity) WT + MO1-gata2a ZDB-PUB-101027-51; 1 more
- cxxc1b (CXXC finger protein 1b): (decreased amount) WT + MO1-cxxc1b ZDB-PUB-061020-25
- mir128-1: (accumulation bulbus arteriosus) s883Tg + MO1-mir128-1 ZDB-PUB-200214-3
- dsm: (quality) dsm<m534> (AB) ZDB-PUB-060503-2
- adamts18: (increased accumulation caudal vein) AB + MO1-adamts18 ZDB-PUB-191114-1
- apobb.1: (lipid decreased amount) apobb.1<wz25/wz25> ZDB-PUB-210709-9
- psen1: (accumulation pharyngeal arch 3-7) WT + MO6-psen1 ZDB-PUB-170618-5
- adnp2b: (chromatic property) WT + MO1-adnp2b ZDB-PUB-121019-39; (chromatic property) WT + MO2-adnp2b ZDB-PUB-121019-39
- gp9: (thrombocyte decreased amount) gp9<sm17/sm17>; la2Tg ZDB-PUB-210820-1; (thromboblast increased amount) gp9<sm17/sm17>; la2Tg ZDB-PUB-210820-1
- sulf1: (accumulation caudal vein plexus) s844Tg; sd2Tg + MO3-sulf1 ZDB-PUB-130904-17
- rps19: (apoptotic process increased process quality) WT + MO2-rps19 ZDB-PUB-140513-15
- bco2l: (desaturated red) AB/TL + MO1-bco2l ZDB-PUB-120706-25
- ints5: (lacks parts or has fewer parts of type nucleate erythrocyte) WT + MO1-ints5 + MO2-ints5 ZDB-PUB-090720-1
- eng: (accumulation regenerating fin vasculature) eng<mu130/mu130> ZDB-PUB-170523-5
- mpl: (decreased amount) mpl<sm10/sm10> (AB) ZDB-PUB-161105-10; (thrombocyte decreased amount) mpl<sm10/sm10>; la2Tg ZDB-PUB-161105-10
- slc4a1a: (quality) slc4a1a<tr265/tr265> ZDB-PUB-060503-2; (quality) slc4a1a<tr217> ZDB-PUB-060503-2
- melk: (hemoglobin complex absent) WT + MO1-melk ZDB-PUB-061222-9
- ptenb: (decreased fluid flow) WT + MO1-ptenb ZDB-PUB-050930-12
- pkp2 (plakophilin 2): (increased accumulation yolk) AB + MO1-pkp2 ZDB-PUB-121121-24
- mstnb: (glucose increased amount) mstnb<zf1027/zf1027> ZDB-PUB-160728-11
- akt2: (glucose increased amount) akt2<ihb504/ihb504> ZDB-PUB-170131-5; (glucose increased amount) akt2<ihb505/ihb505> ZDB-PUB-170131-5
- foxc1a: (spatial pattern) foxc1a<nju19/nju19> ZDB-PUB-171123-5; (decreased distribution) foxc1a<nju19/nju19> ZDB-PUB-171123-5; (decreased amount) foxc1a<nju19/nju19> ZDB-PUB-171123-5
- sfxn1: (decreased amount) sfxn1<hzu201/hzu201> (AB) ZDB-PUB-210202-26
- insrb: (glucose increased amount) insrb<ihb358/ihb358> ZDB-PUB-180814-17; (glucose increased amount) insrb<ihb358/ihb358> ZDB-PUB-180120-11
- vegfaa: (increased accumulation post-vent region) vegfaa<bns1/bns1> ZDB-PUB-160826-7
- igf1: (glucose increased amount) igf1<zf3739/zf3739> ZDB-PUB-220816-1
- gfi1aa: (monocyte increased amount) gfi1aa<szy5/szy5>; i114Tg/i114Tg ZDB-PUB-210811-9; (neutrophil increased amount) gfi1aa<szy5/szy5>; i114Tg/i114Tg ZDB-PUB-210811-9
- slc11a2: (quality) slc11a2<te216/te216> ZDB-PUB-060503-2
- dpm1: (accumulation caudal fin distal region) AB + MO3-dpm1 ZDB-PUB-160106-5; (accumulation caudal fin distal region) AB + MO4-dpm1 ZDB-PUB-160106-5
- il2rga: (neutrophil increased amount) il2rga<mdu2/mdu2> ZDB-PUB-220227-11; (lymphocyte decreased amount) il2rga<mdu2/mdu2> ZDB-PUB-220227-11
- yyo: (quality) yyo<m721> (AB) ZDB-PUB-060503-2
- cyp2r1: (glucose increased amount) cyp2r1<ihb153/ihb153> ZDB-PUB-220428-3; (insulin decreased amount) cyp2r1<ihb153/ihb153> ZDB-PUB-220428-3
- rpl18: (hemoglobin decreased amount) rpl18<zf3219/+> (TU) ZDB-PUB-200222-2
- myo18b: (accumulation pericardial cavity) myo18b<to27c/to27c> (AB) ZDB-PUB-161124-8
- kcnh6a (potassium voltage-gated channel subfamily H member 6a): (nucleate erythrocyte increased amount) kcnh6a<tb218/tb218> ZDB-PUB-100625-24
- vps28: (spatial pattern) vps28<zf3789/zf3789>; s843Tg/s843Tg; sd2Tg/sd2Tg ZDB-PUB-220326-8
- shoc2: (has fewer parts of type nucleate erythrocyte) WT + MO1-shoc2 ZDB-PUB-181018-7; (has fewer parts of type nucleate erythrocyte) shoc2<uky102/uky102> ZDB-PUB-181018-7; (has fewer parts of type nucleate erythrocyte) shoc2<uky101/uky101> ZDB-PUB-181018-7; 1 more
- arhgef38: (accumulation fourth ventricle) WT + CRISPR1-arhgef38 + CRISPR2-arhgef38 ZDB-PUB-221210-9
- epb41b: (quality) epb41b<tu275/tu275> ZDB-PUB-060503-2; (quality) epb41b<tm303c/tm303c> ZDB-PUB-060503-2
- sel1l: (accumulation post-vent region) AB + MO2-sel1l ZDB-PUB-171208-7; (accumulation post-vent region) AB + MO1-sel1l + MO4-tp53 ZDB-PUB-171208-7; (accumulation post-vent region) s843Tg; sd2Tg + MO2-sel1l ZDB-PUB-171208-7; 1 more
- cygb1: (cholesterol increased amount) cygb1<uhh1/uhh1> (TU) ZDB-PUB-230810-43
- tal1: (nucleate erythrocyte absent) tal1<t21384/t21384> (TU) ZDB-PUB-070828-1
- med14: (has fewer parts of type nucleate erythrocyte) med14<m628/m628> ZDB-PUB-150317-4
- birc2: (mislocalised) s843Tg + MO1-birc2 ZDB-PUB-071016-8; (mislocalised) birc2<s805/s805> ZDB-PUB-071016-8
- asxl1 (ASXL transcriptional regulator 1): (erythroid lineage cell decreased amount) asxl1<zdf34/+> ZDB-PUB-190509-2; (monocyte increased amount) asxl1<sm19/sm19> (AB) ZDB-PUB-210124-2; (myeloblast increased amount) asxl1<zdf35/zdf35> ZDB-PUB-190509-2
- sptb: (quality) sptb<tb237/tb237> ZDB-PUB-060503-2
- ada2b (adenosine deaminase 2b): (accumulation hindbrain) sd2Tg; y1Tg + MO1-ada2b ZDB-PUB-150213-4
- ptpn12: (accumulation trunk) sd2Tg; y1Tg + MO1-ptpn12 ZDB-PUB-150808-6
- lepb: (glucose increased amount) lepb<ibl54/ibl54> (AB/TL) ZDB-PUB-210312-12; (glucose increased amount) lepb<ibl55/ibl55> (AB/TL) ZDB-PUB-210312-12
- gata1a: (viscosity) gata1a<m651/m651> ZDB-PUB-190917-1; (circulating cell absent) WT + MO1-gata1a ZDB-PUB-101027-51; (decreased amount) gata1a<m651/m651> (AB) ZDB-PUB-060503-2; 2 more
- tbx20: (accumulation sinus venosus) tbx20<m245/m245> ZDB-PUB-161203-6
- taf1: (accumulation coelom) taf1<uu1941/uu1941> (AB) ZDB-PUB-190726-3; (accumulation coelom) taf1<uu1931/uu1931> (AB) ZDB-PUB-190726-3

Further genes annotated to more specific terms (281):
flvcr1, klf6a, mta3, c1ql4l, alas1, ncor2, spx, cul4a, socs1a, ier3ip1, tpcn2, pard3ab, klf3, hey2, ncoa4, esama, uchl5, hsp70l, adam8a, slc22a5, rigi, ldhd, rpl35a, wnt5b, trim2a,
smad1, mrps6, etv6, epg5, clpxb, fer, rad51c, kif1b, brd2b, nipblb, ccnb1, isca1, kalrnb, nop10, rpl11, rps9, sat1b, drll.3, slc30a10, fbxo5, ap1g1, tnfrsf1b, kras, f5, ddx41,
pdzk1ip1, clpxa, psmd13, epor, rplp1, rad51, mafba, jak2a, cyp17a1, cul4b, ptpn21, greb1, prkcbb, dcbld2, rcor1, rps27.1, scgn, tspo, smim1, rgs18, gin, zfpm1, adnp2a, wasla, stn1,
pbx1a, bambia, atrx, tdg.1, gon4lb, bif1.1, pank2, rps29, gfi1b, cbl, hpn, sufu, linc-tr, smarcal1, brf1b, meis1b, osmr, apex1, cbfa2t3, snx5, nckap1l, pttg1ipb, dpy30, bdh2, marchf2,
pycard, waslb, rpl5a, ddx21, racgap1, fanca, syt13, brd4, adtrp1, hmgcs1, rps24, camk4, bmp7a, rpl27, suz12a, naca, mylka, rnf213a, etsrp, rps15a, klf9, mre11a, kalrna, s1pr1, sfxn4,
trnt1, f7, rasip1, hemgn, rassf8b, med12, myct1a, apoc2, ncoa1, abcd4, tmprss6, aco1, jupa, pink1, lmo4la, plcg1, hsd17b4, zrsr2, etv5a, tmem14ca, stat1b, taf3, dre-mir-451a, fabp2, dnmt3bb.1,
cisha, osm, rad21a, spry4, rps7, vegfab, wdr26b, cald1b, brd2a, hoxd4a, ptpn9a, runx1, rps3, lpla, emilin1a, arpc1b, gna13b, opa1, ccr7, lrrc32, tert, jam3b, ago2, csrnp1a, brd3a,
sf3b1, sparc, klf17, smarca5, tmem88a, lrrc10, g6pd, cdk9, dre-mir-462, f8, rbpms, tfpi2, ccm2, hspa9, csnk2b, clocka, satb1b, tp53, bmper, kitb, mfn2, abcc6a, pdia5, brf1a, lpar2a,
dnmt1, tesmin, csrnp1b, gpr34l, irak3, sec23b, slc48a1b, fga, akap10, iba57, pomca, snx3, dhx8, birc5a, ddx18, fam76b, gla, ltv1, lclat1, birc5b, ufl1, ufm1, abcb10, rpl36a, arrb1,
sh3kbp1, glrx3, smad5, drc9, stra6, spi2, ldlra, ppox, eif1axb, gja1b, rpl35, dre-mir-143-1, cdx4, arhgef7b, smox, aggf1, foxm1, lars1b, erbb4a, dre-mir-731, rasa3, pdcd2, mastl, tfa, adamts13,
igfbp7, hif1al, kmt2a, npc1, dre-mir-132-1, itga2b, cdh5, etnppl, tbx16, ap1g2, slc25a39, aldh1l1, myb, max, kdsr, piezo1, pld1a, coasy, zmiz1a, lmo2, prkcaa, zgc:158482, usb1, lrrc15, stat5a,
epoa, p2ry12, cfap251, rplp2b, tfec, scube1
